Organism: Homo sapiens
Source: Harmonizome dataset GeneRIF Biological Term Annotations
Set type: biological term
Association: gene-biological term associations from literature-supported statements describing functions of genes
Measurement: association by literature curation

Genes (8):
- AGL (amylo-alpha-1,6-glucosidase and 4-alpha-glucanotransferase)
- CACNA1H (calcium voltage-gated channel subunit alpha1 H)
- CHMP2B (charged multivesicular body protein 2B)
- GLA (galactosidase alpha)
- IL6 (interleukin 6)
- MITF (melanocyte inducing transcription factor)
- PTEN (phosphatase and tensin homolog)
- SLC11A2 (solute carrier family 11 member 2)

Gene set: ivs4
